Organism: Mus musculus
Source: miEAA, GO Annotations indirect mature

microRNAs (4):
mmu-miR-5101, mmu-miR-669b-5p, mmu-miR-126a-5p, mmu-miR-1936

microRNA set: protein localization to chromosome (GO:0034502)
